Organism: Homo sapiens
Source: Enrichr library Orphanet Augmented 2021
Set type: genes associated with a disease
Resource: http://www.orphadata.org/

Genes (101):
ABAT, ABCA8, ABCC9, ADCY5, ADCYAP1R1, ADGRA1, AKAP6, APBA1, APCDD1, AQP4, ARHGEF9, ASXL3, ATP1A2, ATP2B2, CACNA1C, CADM2, CADM3, CBLN4, CHL1, CLSTN2, CNTN2, CNTN3, CNTN4, CRYAB, CTNNA3,
DAAM2, DCLK1, DLG2, FAM107A, FAM13C, GALNT15, GRIA1, GRIA2, GRIA3, GUCY1A2, HTR2A, HYDIN2, INSYN1, JAM2, KALRN, KCND3, KIF1B, LARGE1, LRRC4C, LRRTM2, LRRTM3, LSAMP, MAGI2, MAOB, MAP2,
MAP6, MAPK10, MASP1, MCF2L, MTURN, NDRG2, NFASC, NFIA, NOVA1, NPAS3, NRXN1, NTRK2, NTRK3, OLFM1, OPCML, PCSK2, PDE1A, PDGFRA, PDZRN3, PDZRN4, PEG3, PLPPR4, PMP2, PPFIA2, PREX2,
PRKN, PRUNE2, PTPRT, RANBP3L, RAPGEF4, RBFOX1, RCAN2, RGN, RGS7BP, RNF152, RNF180, RUNX1T1, SEMA6D, SEPTIN4, SGCD, SHISA6, SLC1A2, SLC6A1, SLCO1C1, SORBS1, SORBS2, SPARCL1, SPHKAP, TMEM132C, UBE2QL1,
ZBTB20

Gene set: Spinocerebellar ataxia type 19/22 ORPHA:98772
